Organism: Pseudomonas aeruginosa PAO1
Source: Gene Ontology annotations
Aspect: biological process
Evidence codes: IBA biological aspect of ancestor; IEA electronic annotation

Genes annotated directly (4):
- glyA1 (serine hydroxymethyltransferase): involved in, IEA; IBA
- glyA2 (serine hydroxymethyltransferase): involved in, IEA; IBA
- glyA3 (serine hydroxymethyltransferase): involved in, IEA; IBA
- PA0902 (hypothetical protein): involved in, IBA

GO term: glycine biosynthetic process
The chemical reactions and pathways resulting in the formation of glycine, aminoethanoic acid.
Identifier: GO:0006545
Synonyms: glycine anabolism; glycine biosynthesis; glycine formation; glycine synthesis
Parent terms: is a glycine metabolic process; is a serine family amino acid biosynthetic process; is a proteinogenic amino acid biosynthetic process
